Set: Macroglobulinemia
Species: Homo sapiens
Database: Enrichr library Jensen DISEASES
Set type: genes associated with a disease
Resource: http://diseases.jensenlab.org/

Genes (17):
- CD38 (CD38 molecule)
- CXCR4 (C-X-C motif chemokine receptor 4)
- MME (membrane metalloendopeptidase)
- PLEKHG1 (pleckstrin homology and RhoGEF domain containing G1)
- PPEF1 (protein phosphatase with EF-hand domain 1)
- CD22 (CD22 molecule)
- CD27 (CD27 molecule)
- SDC1 (syndecan 1)
- MAG (myelin associated glycoprotein)
- B2M (beta-2-microglobulin)
- CD5 (CD5 molecule)
- PRED60
- MYD88 (MYD88 innate immune signal transduction adaptor)
- CD19 (CD19 molecule)
- CD79A (CD79a molecule)
- BTK (Bruton tyrosine kinase)
- MYOM2 (myomesin 2)
